# histidine-tRNA ligase activity

Organism: Canis lupus familiaris
Source: Gene Ontology annotations
Aspect: molecular function
Evidence codes: IBA biological aspect of ancestor; IEA electronic annotation

Catalysis of the reaction: ATP + L-histidine + tRNA(His) = AMP + diphosphate + L-histidyl-tRNA(His).

Genes annotated directly (3):
- A0A8I3Q698: enables, IEA; IBA
- HARS2 (histidyl-tRNA synthetase 2, mitochondrial): enables, IEA
- HARS1 (histidyl-tRNA synthetase 1): enables, IEA; IBA

Identifier: GO:0004821
Synonyms: histidyl-tRNA synthetase activity
Parent terms: is a aminoacyl-tRNA ligase activity
